Organism: Mus musculus
Source: Alliance of Genome Resources curated wild-type expression
Aspect: anatomical structure

Genes expressed here (34):
- Acta2 (actin alpha 2, smooth muscle, aorta): (TS28, immunohistochemistry) PMID:25968320; (TS25, immunohistochemistry) PMID:25968320
- Trim8 (tripartite motif-containing 8): (TS23, RNA in situ)
- Cops3 (COP9 signalosome subunit 3): (TS23, RNA in situ)
- Hmbox1 (homeobox containing 1): (TS23, RNA in situ)
- Pknox1 (Pbx/knotted 1 homeobox): (TS23, RNA in situ)
- Lims2 (LIM and senescent cell antigen like domains 2): (TS23, RNA in situ)
- Cnot7 (CCR4-NOT transcription complex, subunit 7): (TS23, RNA in situ)
- Kif1b (kinesin family member 1B): (TS23, RNA in situ)
- Hand2 (heart and neural crest derivatives expressed 2): (TS23, RNA in situ)
- Hoxc8 (homeobox C8): (TS23, RNA in situ)
- Tomm6 (translocase of outer mitochondrial membrane 6): (TS23, RNA in situ)
- Brd9 (bromodomain containing 9): (TS23, RNA in situ)
- Plxna2 (plexin A2): (TS23, RNA in situ)
- Dnmt1 (DNA methyltransferase 1): (TS22, RNA in situ); (TS23, RNA in situ)
- Wdfy2 (WD repeat and FYVE domain containing 2): (TS23, RNA in situ)
- Pcgf3 (polycomb group ring finger 3): (TS23, RNA in situ)
- Mnt (max binding protein): (TS23, RNA in situ)
- Kdm1a (lysine (K)-specific demethylase 1A): (TS22, RNA in situ)
- Ring1 (ring finger protein 1): (TS23, RNA in situ)
- Dcun1d3 (defective in cullin neddylation 1 domain containing 3): (TS23, RNA in situ)
- Foxk2 (forkhead box K2): (TS23, RNA in situ)
- Ldb3 (LIM domain binding 3): (TS23, RNA in situ)
- Pou3f1 (POU domain, class 3, transcription factor 1): (TS23, RNA in situ)
- Sox2 (SRY (sex determining region Y)-box 2): (TS23, RNA in situ)
- Rxrb (retinoid X receptor beta): (TS23, RNA in situ)
- P2rx1 (purinergic receptor P2X, ligand-gated ion channel, 1): (TS23, RNA in situ)
- Elf2 (E74-like factor 2): (TS23, RNA in situ)
- Myt1l (myelin transcription factor 1-like): (TS23, RNA in situ)
- Six4 (sine oculis-related homeobox 4): (TS23, RNA in situ)
- Uhrf2 (ubiquitin-like, containing PHD and RING finger domains 2): (TS23, RNA in situ)
- Pias1 (protein inhibitor of activated STAT 1): (TS23, RNA in situ)
- Qrich1 (glutamine-rich 1): (TS23, RNA in situ)
- Mef2d (myocyte enhancer factor 2D): (TS23, RNA in situ)
- Lztr1 (leucine-zipper-like transcriptional regulator, 1): (TS23, RNA in situ)

Structure: detrusor muscle of bladder fundus
Identifier: EMAPA:28643
Parent terms: part of detrusor muscle of bladder; part of bladder fundus
